Cell type: Thymocytes, Thymus
Species: Mus musculus
Database: singleCellBase
Papers: IL-2 production by self-reactive CD4 thymocytes scales regulatory T cell generation in the thymus
Tissue: Thymus

Markers, PMID 31434685 (1):
CD4SP
